Organism: Homo sapiens
Source: Enrichr library DepMap WG CRISPR Screens Broad CellLines 2019
Set type: genes whose CRISPR knockout reduces the fitness of a cancer cell line
Resource: https://depmap.org/

Genes (350):
ABCB10, ABCC6, ABCG1, ABHD17A, ABRAXAS1, ACLY, ACTR5, ADAR, ADAT3, ADSS2, ALAS1, ANKRD11, ANKRD52, ANKS6, AP4S1, API5, ARHGAP23, ARID3C, ARMC5, ASCL5, ASPM, ATG9A, ATIC, ATMIN, ATP1B3,
ATXN7L3, AVPR1B, BATF3, BBLN, BHLHA15, BIN1, BLTP2, BRAT1, BRD1, BRD2, BRD8, BSG, C16orf86, C19orf67, C2CD3, CAD, CAND1, CCDC12, CCDC6, CCND3, CCP110, CD2BP2, CD5, CDIN1, CDK4,
CDRT15P3, CEP135, CEP152, CEP55, CEP57, CEP68, CEP97, CHKA, CHTOP, CIP2A, CIRSR, CIT, CLK2, CLPB, CLTB, COA5, COG7, COQ5, COQ7, COX11, CR1L, CRIPT, CS, CTXN1, DAXX,
DCPS, DDN, DDX28, DDX39B, DEXI, DGCR6L, DIDO1, DLD, DLST, DMKN, DNAJA1, DNMT1, DOLPP1, DPF2, DPPA5, DTD2, DUSP22, EAF1, EAPP, ECT2L, EED, ELOF1, EMC6, EP300, EPC1,
FAAP24, FABP5, FADS3, FAM162B, FAM219A, FANCC, FANCF, FANCM, FBXO28, FBXO42, FCHO1, FECH, FH, FIBP, FIS1, FITM1, FLCN, FOLH1, FOSL2, FOXK1, FPGS, FSAF1, FUBP1, GAB2, GABPB1,
GART, GCLC, GFPT1, GLRX3, GLS, GNA11, GNPNAT1, GOLGA6L6, GOLGA8M, GPI, GTF2I, GTSE1, H2AC7, H2BC10, H2BC15, H2BC21, H3C1, HAX1, HEATR3, HERC2, HMBS, HNRNPA1L2, HSD11B1L, HTRA2, IDH3A,
IER3IP1, IGFBP7, INO80B, INTS12, IPO5, IPPK, IRF4, IRX3, ISCA1, ITPA, ITPK1, JUNB, KCNC4, KEAP1, KHSRP, KMT5A, KNTC1, KPNA6, KRT17, KRTAP5-9, KRTCAP2, LAMTOR1, LDLR, LIAS, LIG1,
LIG3, LTB4R2, MARCHF5, MBNL1, MCM10, MCRS1, MDC1, MDM2, MDM4, MEN1, MGAT1, MIGA2, MSL1, MT2A, MTA2, MTCH2, MTHFD1, MTRNR2L1, MTX2, MYB, NAMPT, NANOG, NCOA4, NDUFA10, NDUFB9,
NDUFC2, NDUFS1, NDUFS3, NDUFS8, NME6, NMNAT1, NPIPA5, NPIPB6, NPM3, NSMCE4A, NSRP1, NUFIP1, OPA1, OR4A47, OR4N2, OSBP, PAGR1, PAICS, PALB2, PCDHA4, PCNT, PDCD6IP, PDCL, PDSS1, PEF1,
PFAS, PGM5, PHF23, PIAS4, PMM2, POLE3, POLQ, POLR1G, POTEC, POU3F3, PPCDC, PPP2R2A, PRCC, PRODH, PRUNE1, PSAT1, PSME2, PSMF1, PTAR1, PTMA, PTPN1, PTPN2, RAD1, RANBP1, RB1CC1,
RBM18, RBM23, RBM4, RBM5, REEP1, RFFL, RFK, RHOA, RPIA, RPL13A, RPL26L1, RPL35A, RRAGA, RRAGC, SAMD4A, SAP130, SBNO2, SCAF4, SCNM1, SET, SLC20A1, SLC25A1, SLC25A28, SLC35C1, SLC35G6,
SLC3A2, SLC4A7, SLC7A1, SMG8, SNAP29, SNRPA, SNRPB2, SOS1, SOX10, SP110, SPDYE1, SPRR2G, SPTSSA, SREK1, SRRD, STAG1, STAT3, STN1, STT3B, SUDS3, TADA1, TAF13, TAF1A, TAF6L, TDP2,
TEFM, TFPT, TIAL1, TIGD1, TM7SF2, TMEM127, TMEM167A, TMEM41B, TMEM97, TRIM49C, TRIM9, TSC22D2, TSLIG1, TUBA4A, TUBD1, TVP23C, TWF1, TXNDC17, TYW1B, UBA6, UBE2J2, UBE2Z, UBE3D, UBIAD1, UCHL5,
UMPS, UPF3A, USP1, USP17L5, UTP6, VPS16, VPS37C, VPS39, VPS72, WBP1L, WDR48, WDR83, WDR83OS, XPOT, XRCC1, YJEFN3, YME1L1, YTHDF2, ZBTB39, ZC3H11A, ZC3HC1, ZNF679, ZNF680, ZNHIT1, ZWILCH

Set: SUP-M2
